# resistance to chemicals: increased (posaconazole)

Organism: Nakaseomyces glabratus CBS 138
Source: Candida Genome Database phenotype annotations

Genes whose perturbation gives this phenotype (4):
- HXT4/6/7 (sugar porter family MFS transporter): null, haploid, classical genetics PMID:36271293
- HXT6/7 (sugar porter family MFS transporter): null, haploid, classical genetics PMID:36271293
- PDR1 (drug-responsive transcription factor PDR1): gain of function, unknown ploidy, classical genetics PMID:34680798
- PGS1 (CDP-diacylglycerol--glycerol-3-phosphate 3-phosphatidyltransferase): null, haploid, classical genetics PMID:18343926

Parent terms: is a resistance to chemicals: increased
